Organism: Rattus norvegicus
Source: Gene Ontology annotations
Aspect: biological process
Evidence codes: IEA electronic annotation; ISO sequence orthology

Genes annotated directly (2):
- Myh7 (myosin heavy chain 7): involved in, ISO
- Strit1 (small transmembrane regulator of ion transport 1): involved in, IEA

GO term: regulation of slow-twitch skeletal muscle fiber contraction
Any process that modulates the frequency, rate or extent of slow-twitch skeletal muscle contraction.
Identifier: GO:0031449
Synonyms: regulation of slow-twitch skeletal muscle contraction
Parent terms: is a regulation of twitch skeletal muscle contraction
Regulates: regulates slow-twitch skeletal muscle fiber contraction
